Organism: Homo sapiens
Source: Enrichr library DisGeNET
Set type: genes associated with a disease
Resource: https://www.disgenet.org

Genes (12):
GABRG3, HK1, OCA2, TTC3, VASH2, IRF4, AFM, TYR, HERC2, SLC45A2, NPLOC4, CTNNA2

Set: Eye Color
